Disease: lung cancer (part 3 of 3)
Species: Homo sapiens
Database: Rat Genome Database disease ontology annotations
Description: A respiratory system cancer that is located in the lung.
Identifier: DOID:1324
Synonyms: cancer of lung; cancer of the lung; lung cancers; MAP3K8-RELATED CONDITION; PPP2R1B-RELATED CONDITION; pulmonary cancer
Parent terms: is a respiratory system cancer; is a Lung Neoplasms
Child terms with annotated genes: bronchus cancer (2348); lung carcinoma (2358); pulmonary blastoma (5); adenosquamous lung carcinoma (1); pulmonary neuroendocrine tumor (2); lung metastasis (33)
Further genes annotated only to more specific terms: 1110
Evidence codes: HEP high-throughput expression pattern; IAGP association of genotype and phenotype; IDA direct assay; IEP expression pattern; IGI genetic interaction; IMP mutant phenotype; ISO sequence orthology; ISS sequence or structural similarity

Genes annotated directly: IAGP from ClinVar, continued:
DAPK2, ESR2, TOGARAM2, SFMBT2, CWC27, PFKP, DUSP3, RADX, TULP2, ATP12A, ADD1, CILK1, RCC2, TRIM39, ZNF793, TKTL1, PLEKHN1, IFT54, YTHDC2, HOMER3, EPHB6, RASIP1, PIK3C2B, WDFY3, VPS13C,
FCHO2, PLEKHA6, KIF22, PIGO, SLC35A3, MIB1, KLRD1, URAD, ZNF776, ELK4, FAM177B, ADCY6, PLXNC1, AGBL2, HDGFL3, SOS2, ZNF597, MTCH1, RTN3, GTF3C4, GRK3, MAPK8IP2, HAVCR1, CDC27, MXRA5,
SBF2, ITGAD, VAV3, MOB1B, HADHB, SENP6, RIOK3, ARHGEF10, PCLAF, COPB1, RANBP2, PRMT1, DNAAF10, ZBTB14, ROBO4, GATA3, STAM, CHIT1, DMRT2, ATAD3B, ZNF827, SMIM7, RPL19, POTEC, PTPN18,
CIP2A, SGPP2, CDX1, BORA, PCDH15, PSMD3, TECPR1, OFD1, LAMB3, TMPRSS13, ATP8A2, ITGAV, SERTAD4, NFAT5, MTREX, TSPAN9, GDAP2, TTC29, CNTLN, ATG4A, MAGI1, HEG1, SYT8, SPX, NLRC5,
BHMT2, PPP3CB, TARBP1, ACER2, NOP56, HORMAD1, KATNIP, TRMT2A, ING4, MCM2, COG2, ANKRD36, MED14, TFEB, SERP1, EIF2S2, SLC27A3, GGCX, CACNA1H, ARL8B, G3BP1, TRIM58, ANLN, UBAP1, GRIA3,
KRT23, ATXN3, FDPS, LRRC49, MPPE1, RGS13, TEP1, PLXNB1, KLHL13, GAB3, LPCAT1, DHRS11, ANGPTL4, APBA1, CCDC102A, ZCWPW1, DCLK2, ENPP5, TNRC6B, ELP2, ARHGEF39, PPME1, WASF3, RPS25, TYK2,
TSPAN3, BATF, HGS, LRIG1, GTPBP1, STARD4, SRPRA, PGRMC2, BFSP1, KRT6A, SSH2, ZBTB40, CDH4, SEC11C, LAMC1, SIX4, IL6R, MEX3C, ETV7, BAAT, ACOX3, USP1, EIF4B, CRACDL, BDH2,
KCNMA1, CD300LD-AS1, TULP1, HIPK2, PIMREG, SUCO, RFTN2, TBCE, MKS1, SEMA6B, MMD, LSP1, CDCA3, ACACB, BDP1, ACRBP, TBX18, UBA6, STAB2, HPSE2, SASH3, GOLGA4, POF1B, UGGT2, TCF3,
EPB41L4B, INPP5A, KDM1A, GSDMB, AKIP1, TOP2A, ERICH6B, MAGOHB, SUGT1, IRF9, GALNT8, ABCD2, SLC25A17, NCAPD3, WDR17, VWA8, POLR2B, RBBP6, MS4A3, SIPA1L1, ANP32E, CIAO2A, SYNJ1, NVL, GAS7,
KRT4, TMEM52, ZMIZ1, YWHAZ, NMT2, CACNA1F, FIGNL1, GCN1, ARID1A, BIN1, PJA1, SS18, PRKAR2B, SCD5, RYK, NAPRT, ACSL6, SLC8A1, POLR3E, SAP30BP, OSMR, PFKM, CLUH, NOLC1, U2AF1,
PPP2R5A, PMPCB, IZUMO4, GTSE1, HNF4G, ZMIZ2, SREK1, HMBS, ENPEP, THAP4, SHF, KRT10-AS1, VPS4A, TOMM34, ERLIN1, TAF12, ALG10, ADGRA3, FNTA, RBPJ, BRMS1, F11R, PIK3CD, CASP2, SGIP1,
MATN2, IL20RA, PIGS, ARMH4, GUCY1A2, OBSCN, ITGA2, ABCA2, CENPV, NPDC1, NAV2, SGTA, ADAMTS4, THUMPD3, ADCY1, VSTM2L, PLEKHF1, MYH15, RNF138, CAST, MIR550A3HG, ASTN1, GBE1, ALG6, BEND7,
STIM2, SNRPB2, LTBP1, RAD18, INO80, ZNF25, CYP4F3, MRPL42, PHLDB3, VIT, NHEJ1, AFMID, SURF2, NIT1, NAB1, DBI, HOOK3, KANSL1L, CPLANE1, SUZ12, GMPR2, CCDC93, DNAJC5G, PALD1, GSE1,
BMP1, PNPLA2, RNF111, ARIH2, SEMA3A, ABAT, SLC23A2, ASB5, SEC14L1, RSF1, P4HA1, EXOSC10, NPEPPS, COG3, FAM120C, POLRMT, SERPINI2, SLC28A1, CABP5, GTPBP10, NAGA, NLGN4X, BRD7, RCOR1, DOHH,
SLC26A9, HHLA2, PCP4L1, EIF2AK1, CRIM1, CROT, RYR1, LTBP3, UBALD2, COLEC11, DCTN3, DBN1, ETNK1, TLE2, DLGAP5, ITPKC, SLC26A6, ERCC3, NKAP, AKNA, MBNL1, AGFG2, THOP1, ALDH16A1, METTL21A,
TTC31, CRYBG3, ACSS2, LGR4, GAK, ST3GAL1, PLSCR5, TRIM5, ACSS1, PCNX4, PDCD6IP, GYS1, GRK4, JTB, EXOC2, CAPZA2, YY1AP1, ZSCAN25, IMP4, ASCC3, RPS9, QRICH1, RPL4, PLBD2, MTA2,
CHUK, MICAL1, OAZ1, TMEM182, FANK1, ELP1, ZNF143, PUM1, PLD1, MCEE, ARHGAP12, ITGB5, IFI27, DIDO1, DCXR, HS1BP3, GALNT7, CSF3R, KDM5B, NAALAD2, TDRKH, CAMK2D, CCDC88B, MED23, PLXND1,
KCTD5, MUC5B, ORC4, ADGRF5, FBXO3, RBM28, LANCL2, SLC4A2, EEPD1, ACTB, CFAP107, FERMT2, SEC23A, EIF2B4, EFEMP2, APOBEC3C, TNFRSF11A, AJAP1, ZEB2, OXSR1, GET4, QARS1, SEC61A1, STRN4, STK39,
CAPRIN2, AGAP2, HGSNAT, C2, SREBF2, USP33, RABIF, CYP4V2, REM1, CEP72, CYB5B, TRPM7, CLSTN1, HNRNPR, APOO, ZNF536, SLC22A11, DLGAP1, RSPO1, PCNX3, SACK1D, HORMAD2, PDE1C, GPD2, PLG,
GTF3C5, RTRAF, GART, NOTCH1, FN3K, SLC39A14, PLEKHS1, TAPT1-AS1, PLB1, TCOF1, ANKFY1, NOVA1, RFX1, KMT2B, PIAS2, HMBOX1, CTTN, ITIH4, HAX1, DMTF1, PTPRG, ALAS2, ARHGAP29, VPS26A, PBLD,
SPEF2, SRRM2, NUP210L, UBL5, TIMD4, MED16, ABHD16A, SLC46A2, RNF215, LIMK1, RBM26, HNRNPK, VSTM2B, CDH22, VPS54, ADGRE2, CPM, DCN, NAALADL1, COMP, PRKRA, SH3GLB2, CST2, SNTN, IDUA,
CCT5, UVSSA, KLF6, USP48, ZNF862, DUSP22, NRDC, EDEM1, GFUS, RBM48, MRPS14, GTF2H1, PODN, TNK1, TMEM161B, EPCAM, SLC9B2, HNRNPAB, PPIL4, CRISP1, WBP2, PRKCSH, APLNR, SLC6A11, TPM1,
DDX49, CTAG2, MLF1, ZNG1A, MACF1, PGK1, FMNL2, CERK, FAR2, ZNF516, GARRE1, CCDC28B, AQR, PTCHD4, NEB, TERF2, XPR1, JAG1, CXorf38, TTC38, SIRT5, GUCY1A1, COP1, GRB10, VTA1,
MEGF10, VPS11, ARMC3, KDM3B, GDPD3, CDH12, SUCLA2, DGKD, SYTL5, CYB5R1, DRD4, GSDMC, XRRA1, ESCO1, USP31, SPRYD3, CTSF, OSBP, TACR2, MKRN1, MTRF1L, FERMT1, TMEM154, MROH1, GCDH,
POU2F2, AXDND1, SEMA5A, PXDN, TAX1BP1, NT5C3B, PLPP3, BEST3, ZNF462, PCLO, ACVR2A, SMPD4, SYT17, ZNF677, YBX2, ARHGEF16, PNMA3, HMSD, RIMS3, POLR1F, COG4, DLG4, ARFGEF2, C16orf89, CDK8,
SELENON, PARP9, GRM8, UPRT, TMTC3, RBFOX2, DEPDC1, CSMD1, ZNF778, WNT7B, FREM2, C8B, SSBP1, GPAT2, SNAP91, CLCN6, MAP3K13, LIN7B, GP6, MSX2, ZBTB11, PDE9A, AGBL5, RPL18A, C19orf53,
CPLANE2, CEP350, SRSF7, PIGP, RAB1B, ZDHHC13, ADCY2, RAB21, LOXHD1, ARK2C, LRP1, MDK, ATXN7L2, ZAN, SERBP1, IL36RN, RCN1, KLHL24, LBR, CEBPZ, ENTPD2, APOC1, EPC2, CUL5, SLC22A1,
EIF1B, PDXK, PPP1R21, MMP28, COXFA4, NMD3, MCTP2, TBC1D9, CLPB, CC2D1A, SLC7A1, NTSR1, SLC17A3, LEFTY2, GRM4, DRC11, ZDHHC11, CEP41, ARIH1, DPP4, ZNF449, ENOX1, NSMCE1, ANAPC5, RBM17,
SLC25A4, SCPEP1, NLRP12, CFAP65, ERLIN2, IFT46, CDYL, MED12L, BAX, DOP1B, MELTF, USP10, TLE5, RPS6KA6, EIF3A, PTPN21, CUX2, FRMD8, XYLT1, MYOCD, TUBA8, CERCAM, TMEM263, DENND1A, CENPE,
NFE2L2, KDSR, ALPK1, PDS5B, FARP2, MORN1, CXCL16, BCLAF3, PLEKHH3, QSOX1, NADSYN1, MIIP, PATZ1, LCE3E, XRN1, SCN11A, NKX3-2, MROH8, SF3B2, NR5A2, XIRP2, BPIFA2, FABP4, CSGALNACT1, MSN,
SVOPL, GALNTL6, C19orf25, ADGRD1, GRAMD1B, ACSL5, ZKSCAN2, ITGAL, ZNF268, CHRNA1, RECQL5, EPHB1, SLC4A11, SCAPER, KLHL6, BCL2L13, ADAMTS12, CATSPERE, STAG1, ATG16L1, PRIM1, NUDT17, PIK3R2, KANK2, BRD3,
KCNQ5, PFKL, PKP4, MCM8, THNSL2, APPL1, COQ4, EXOC1, TRIR, HEATR1, SAFB2, PARP2, TPTE, RIC1, FLOT2, GIMAP6, RMND5A, CEACAM21, FAM182B, ZNF10, PLEKHM1, XAB2, ZNHIT6, MAP3K1, TJP3,
PDCD1, ANK2, TNS2, OTUB1, LAX1, NAA16, AGR2, ISCA2, RASEF, MUC21, ELMOD1, QDPR, SECISBP2, CDH6, SBNO1, CTIF, ARID3A, LEPR, RAPGEF6, PNPLA7, XRCC5, LSM11, MEIS3, PTPRJ, PDCD11,
SLC25A21, SLC5A8, KNTC1, SFT2D1, ATP2C1, ASB13, EPN3, PSME3, C5orf34, RPL9, SLC34A2, CBS, DLG1, MCM5, SPTBN5, HAP1, ADAM18, HECTD4, SLC71A1, HECW1, GREB1, HMGN1, NTNG1, SERPINA5, LSAMP,
CRAT, BTN3A1, PRLR, MYF6, PRSS37, TPMT, NR1D1, USP35, EP400, RWDD1, RPA1, EPHA4, SCIN, FHAD1, MRRF, STEAP1B, ZNF106, VARS2, VPS13D, RHOT1, CNOT9, RALGAPB, APOBEC3F, KLRB1, SNPH,
CACNA2D1, LRRC40, NIPAL1, KLKB1, COPB2, DGCR2, GRIP2, MAGEA6, ANKRD44, AFAP1L2, PARP12, DNAAF1, OXA1L, FYB2, ANKS3, TEX10, BLTP3B, ZNF304, HTR2A, TNIP1, JHY, UBAC2-AS1, OXR1, KCNT2, ANKRD27,
RHOU, CPSF3, RMP64, GDI1, TBC1D9B, NOMO2, TNR, APP, PIDD1, ZDHHC2, NME3, STAU2, METAP1, TRPC6, CD3E, APOH, RAB28, PIGB, INTS13, NDC1, PHACTR3, ZNF460, AMPH, DAP3, PUM2,
RAMAC, CYB5D2, LILRB2, GPHB5, SMAD6, PI4KA, CD163, CALB1, VNN1, SLC22A23, SIRT7, FAM114A2, EPS8L2, ENTREP3, RTKN, KLHL28, C2CD2L, LGALS8, GRAMD4, ACSBG1, CYP46A1, ZNF107, MRM2, SLC43A2, HERC3,
XKR5, BICC1, MARCHF1, NRAS, REV1, TBX2, FAHD2B, KCNH7, MSL1, SEC24C, EPHX1, TRAF7, NLRP7, SCGB1D1, ZNF667, HEMK1, ATG10, SH3BP5L, CDC40, ELL, DEF8, SMCHD1, PAK1IP1, AKR7A3, TMEM120B,
SLC35B3, ENGASE, FBXL4, RBM42, ANKRD16, CKMT1A, GRID1, ZFP36, STEAP2, FAM9B, CHORDC1, DHX16, CPS1, CD5L, DRGX, KLRC1, ACHE, PTPRN2, HID1, CDC23, PSEN1, CENPW, GLOD5, DEFB126, MTA1,
SEMA6C, DTX2, EPS8L1, HDLBP, GPI, ARHGAP24, SLC25A13, TCP1, CBX3, IVNS1ABP, SEMA4F, ASCC1, HSD17B14, L2HGDH, UGT3A1, OSR2, GABRA2, BABAM1, ZNF506, C14orf39, UNC5C, HTR1E, CHMP4A, SLC11A1, ICA1,
SRSF5, IPO11, NAA15, ZG16, NLN, RNF167, ABCA10, TUBB6, ADCK5, SLC38A9, ITGA7, ASMTL, EPB41, C7, KIAA0586, AASS, TATDN1, DENND3, ARL4A, DUSP11, HDAC10, CSRNP1, ATP9B, TESPA1, MAG,
SNRPA1, ZNF692, SPAG7, STAG2, TMEM87B, ZNF548, KPNA1, PPP6R1, AGPAT5, RAB31, ALPL, TOP1, TCP11L2, RIPK2, MTAP, SPTBN1, CFAP47, DEFB124, TBC1D19, LIMA1, GGNBP2, MX1, ATP6V0A1, LTF, ZNF711,
ATP6V0A4, HOXD9, FXYD4, LRCH3, SCRN2, IRX2-DT, KATNB1, C9orf85, MOB3A, CUTA, SLC2A10, ZNF226, STK32C, TRPM2, CYBC1, PHF2, LPP, RASGRP2, UGGT1, SLC4A8, FBXO21, VASH1, VCP, FMNL1, SLC38A2,
ZNF696, DDX19A, LRRK2, QRICH2, HERC6, COX18, ZSWIM2, MRPL28, FLNA, TRPT1, FAR1, USP46, DNM2, METRNL, MRPS11, FHL1, NUP205, EYA3, CTDSPL2, KCNAB2, KIF1A, THEMIS, PRDM10, NONO, AIMP2,
VPS13B, IL1RAP, KANSL1, MYBL2, INTS7, ZW10, FOXA3, REEP4, WAPL, SNX27, CREG1, ABCA13, SNHG9, CLSPN, PAK1, TNFRSF25, HEMGN, CNFN, COMMD8, ABCA3, FBXW7, LAD1, NIBAN3, KARS1, SFI1,
SEC61A2, ADAMTSL3, CNTROB, RPS19BP1, WDR25, CCDC24, AIMP1, DNAAF5, ZNF407, SIGLEC9, DONSON, ARHGEF12, RANBP10, SAAL1, TRPV3, FKBP8, MAD2L1, TRAPPC8, UGT2B4, ANKRD10, SERPINA3, NUP93, NGLY1, TCF12, HDAC1,
MEIS2, FCRL6, EDC4, TFAP2C, PLEKHG4, PLXDC1, TM4SF1, ZMYND8, MRPL35, ABCD3, ARHGEF28, AGER, SH3BP5, EXD3, PPP4C, SLC22A4, FBXW9, COL5A3, MEPCE, CRB2, SLC60A1, SCTR, ABCC10, CXCL8, SPATA6,
DSN1, AKAP8L, GOLT1B, UBE2C, SIGLEC12, TRIM3, CREBZF, PPM1J, TBC1D1, CHMP6, EIF3J, PLA2R1, TP53BP1, ASPM, MADD, IDH1, UTP18, CREB3L2, DCHS2, ZNF716, IKBKE, SLC27A1, PTPRA, MBP, MVP,
CEP192, RPL23, GDA, TLL2, C21orf58, MGRN1, CDKL4, SNX1, PGBD1, PRTFDC1, APBB1IP, B3GLCT, TMED10, COQ7, TBX3, VDAC2, LOC100130964, EEF2, PPTC7, KRT18, CDC25A, NDEL1, PEAK1, YAE1, SEMA4C,
ORC2, INTS8, SLC22A5, AMY2B, ADA2, SIN3B, COL3A1, FLNB, PTPRK, SH3YL1, COX7A1, MUC2, THTPA, TFDP1, KLHDC8B, GFPT2, TSPAN11, HUWE1, TIMELESS, PSAT1, FUT8, MSRB1, CEPT1, CYP2E1, GFRA3,
ALKBH6, ANGEL2, RND3, EEF1AKMT3, ZNF583, NCOR1, GFM1, LONP1, CTSA, ADCY8, DNAH2, NAPSA, DDX54, DRG2, CHMP4B, ALG1L2, C6orf89, EHBP1L1, LSR, SLC10A3, CWF19L2, RPL38, MICALL1, SLX4IP, TNFSF10,
SEC14L3, GUSB, ITGA9, HLA-E, SF3A3, MUSK, LSM14A, LILRB4, CNNM1, ATP10A, ZDHHC20, POLDIP2, ZNF557, PDCD5, SPAG9, ZC3H12C, AKIRIN2, CLOCK, ARHGAP25, HEXD, CENPL, TRMT44, AZIN1, SYNE2, KCNU1,
FBXO4, MICU3, CWC22, DNAAF11, CYTH1, NALCN, PPM1M, RAD54B, PCBD2, BRDT, RASL12, EVPL, TARS3, MAST4, RNF144B, UBR5, EIF3M, MEGF6, CARF, CD160, NOL9, WDR4, USP47, ELAPOR1, CD244,
OGT, CREM, MPP4, KCNK10, TMC5, NTN1, DDR2, SMYD1, ATP8A1, TEAD4, UMODL1, STYK1, ADSL, SLIT3, ZNF684, ZNF280D, RBMX, KLHDC2, C22orf15, BMP5, SPINT1, CEP131, LILRB5, ATP8B2, CCDC174,
GEMIN8, CCDC30, MAK16, AIM2, TMEM8B, SH3GL1, ADAM10, RGL1, UBN1, NFIA, GALNT2, IL1RAPL1, TK1, MET, GTPBP3, CERS4, IL12RB2, CTSZ, ESX1, CFAP43, HERC1, KANK4, FCHO1, ADGRL2, SEPTIN7,
NEURL4, GTF2IRD1, DPP9, GPANK1, VPS28, ZMAT3, TRPV5, ARVCF, RASSF8, NHP2, ADCK2, SF3B3, FAM171B, ZFAND3, LRRC41, INTS3, SYTL3, ATP11B, DAW1, BCAR1, RRP7A, FAM3C, FMN1, POP1, SNX9,
CDC42, NUP188, LGSN, CCAR1, DNAJC19, KRI1, HEPH, SPTB, ANKRD24, ZYG11B, MTMR14, KRR1, ETV1, HRG, TTC8, ELP4, EPHA10, WNT4, TET1, ADAM2, CENPH, CELSR1, CBLC, TBC1D2B, PAG1,
SYCP2L, TRIM28, SLC44A1, TUFT1, SFXN1, BTN2A1, SYT14, DCDC1, MAP4, NDUFB10, ATIC, POU6F1, VPS51, MESD, CPXM2, PATJ, SGK1, SCN10A, KCTD15, LRIF1, RLBP1, TGFBRAP1, IGF2BP1, ACYP2, FAM76B,
WNT5B, ATP11A, RABGGTA, DENND1C, FSD2, CPNE3, TMEM127, SCRN1, EXOC3, ULK3, GBP2, DUSP19, DDC, ZBBX, TTC7A, BCHE, KCNH5, ADAT1, PTPDC1, TRIP12, FNBP4, GAPDH, KLK7, SLC52A3, CLK2,
CEP95, MLNR, TRIM16, B4GALT5, GFAP, SNX12, SUMO1, TNPO2, PYGM, PASK, DNAJC3, NFRKB, MARCO, TXNDC9, TMEM39A, KICS2, MACC1, ABCB8, YIPF4, SERINC2, PLXNA4, RBM41, VRK3, BYSL, POGK,
PRDM16, MIS18A, CALCOCO1, LRRC74A, CNTNAP3, MED12, ZNF707, CACHD1, DNAI1, ZNF512, UHMK1, LRRC59, ZNF70, RABL6, RNF7, MAN2C1, FOLR2, ZNF784, SMC3, SLC1A5, MARCHF6, LGALS3BP, EHMT1, SNRPG, MYNN,
WDR27, MAP3K5, AKAP13, SCYL2, STAG3, NOXA1, OAZ2, SDHA, PGS1, TNFRSF10D, TGFB2, CTSO, C5, NT5DC1, SYNJ2, FAM110B, SCEL, NOL8, NFIC, XKRX, ZNF606-AS1, HMGCS1, DUSP12, ICE1, TUT4,
CENPQ, GPATCH2L, CIAPIN1, PAGE1, SLC30A9, AOC2, IPO4, CASKIN1, MYO10, SIDT1, IKBKB, SMARCA2, MICAL2, VPS26B, ZNHIT3, SFMBT1, ABCA5, MCM9, PHRF1, DCAF13, NCKIPSD, MAPK8IP3, TRMT5, NCBP1, APEX2,
PINLYP, COPG2, ZNF484, PBRM1, NOC2L, YEATS4, TDRD12, CYP2C9, EML5, FIP1L1, DNM3, MYBBP1A, DNAAF9, WDR18, ABLIM2, MYH13, SH3D19, MMP15, GOT2, PDE4D, CAMTA2, ARHGAP21, MYO1G, MAP1LC3B, EAF1,
RDH13, FCGBP, ZFP62, STT3A, ITK, ARMH3, DVL2, SLC4A4, TMPRSS4, PCYT1B, CAAP1, SMAD1, C9orf153, HERC5, TLN2, MINK1, XPOT, PABPC1, NUP85, PDCD4, AP2M1, ALDH1L2, DENND2B, TMTC1, TCN2,
THOC6, OCA2, AR, DMBT1, SLC2A6, CNPY2, TMIGD2, PSTPIP2, FAM184B, HELZ, ALDH4A1, CDHR3, RANBP3L, DTX3L, PLA2G4C, CDC25B, TMEM135, PGD, OGDHL, NMNAT2, STPG2, SRMS, ITFG1, IGFBP6, KPNA6,
TICRR, LPGAT1, APBB1, DSP, U2AF1L4, IFT20, SETD2, MTHFD1, ADH5, RAPGEF3, CNTN6, TSACC, TUT1, RASSF5, POLR2C, SKP2, PWWP3A, IRX6, ZNF331, TMOD1, ELF1, VPS35, IL1R1, CPNE4, MYPN,
ITSN1, PRDM14, STK26, AOPEP, PITRM1, PCDH17, UCHL1, ZNF592, FAM161A, PPP6C, CMIP, NEK7, TRA2B, PIP4K2B, NDUFA7, DNAH10, SEC31A, DHX34, CPAMD8, DLGAP4, TMED6, TCF7L1, UCHL5, TOM1, PIF1,
WDR33, SLC35A5, ARMC9, SFRP1, SLC22A6, NEK6, RNF121, AGL, PKD2L1, SLC16A3, PHC3, ARGLU1, MRPL52, BSDC1, THSD7B, SNRNP40, PDIA5, SULF2, MED13L, NCOA3, HSPA5, PTPRT, PRRC2A, PDGFC, MTUS2,
RASSF8-AS1, ZNF12, CDON, PDE1A, ZNF609, NUCB2, LRP3, PRDM7, NEMP1, LINC02880, LDB3, TXNDC16, CLC, MAP3K4, MTMR1, ADAMTS17, UNC5B, ODR4, PSME1, LHFPL6, MTBP, ELAVL2, SMARCD2, RELCH, LCMT1,
MARK1, FLT1, SPATS1, FGD2, NIT2, CCDC124, NUP160, TRIM66, UBE2U, PLD3, TPCN1, ACSM1, F11, LFNG, UNC50, ATP5MC3, GOLGA2, CAPN8, DDX18, NEDD1, LETMD1, FGFR3, EBF1, UAP1, SNAI2,
LDLRAD4, ELMO1, LRP4, EPB42, TRAPPC6B, SVIL, ATP6V1C1, SLC39A2, PTPRD, EIF5B, DDX39A, GTF2E1, LAMP3, CUX1, TARBP2, DDX27, LPIN3, MEMO1, PPAT, KRABD3, USP13, IL22RA1, INPP4B, TENT4A, ZNF275,
ZDHHC21, CADM4, TEDC2, PDIA2, GOLGA7B, TMEM134, BRAT1, BRD4, GPHRA, LSG1, USP4, CNTD1, SQSTM1, RBM39, SFXN4, C4BPA, HP1BP3, ANKRD13C, CCDC117, SIAH3, MIGA2, TOX2, MTM1, OSGEP, ANO7,
EMSY, KRT6C, NOP53, HDAC9, SEMA3D, RIMKLA, RASSF7, BRWD3, DRAM1, PNLIPRP3, TCP11, ADGRE5, TENM2, NXF3, MRFAP1L1, RAD9A, NOTCH3, PRSS22, PITPNM1, MAP2K5, DMAC2L, PHKA1, TMC7, JMJD8, SHPRH,
PPP1CC, C10orf71, DZANK1, CPSF7, SCUBE1, NDRG4, ANKRD6, ERGIC1, MPP3, MRPL11, CA9, SAMM50, ITGA2B, BLCAP, PARP6, BAHCC1, ARL6IP4, LRRC46, CCDC148, PTDSS1, USH2A, AGO3, PXMP2, STK25, PDE4B,
CDK5RAP3, RBM25, LOXL2, MRPL13, CRTAM, EIF4A2, SCN4B, EIF3E, DANCR, HSPBP1, FBXO33, DESI2, SMYD3, NAF1, CCDC74B, PYGB, ATG16L2, CAPN10, USP11, PPARGC1B, TIAM1, MOCOS, NUP210, SNX17, PTAR1,
PLCD3, ADAM11, KLC2, CCDC40, CYP2C18, PREX1, CCDC18, PSMD11, KIF13B, APTX, ARL13B, STXBP5, KLHL2, CMSS1, SETBP1, RAB6B, STAT6, CCDC134, DNAJB2, TNPO3, FTSJ3, SATB2, ASIC4, LMTK2, LDHC,
CCDC112, UBE4B, MS4A15, IQGAP3, RETREG1, CARMIL2, NPSR1, RUFY2, FN1, CLDND1, ARHGAP4, SENP5, GPHN, SPPL3, TMEM150B, TMEM164, FBN1, TMEM167A, GPC2, UBXN11, SIGLEC5, NSD3, CES1, CLEC10A, ZNF665,
KLK6, PSMA5, GALNT13, MMS19, TSPAN13, TMEM145, CCNE2, SMAP1, ATG101, TSR1, CXCR1, NEK1, POFUT2, KLHL21, NFIB, AKT2, ZNF655, SARS2, MRGBP, COG7, COL4A1, SACK1H, NMB, HMGB2, MSMO1,
SLAMF9, TMEM207, CNOT4, TRAK1, MPP1, ANKRD53, RNF207, ADGRG6, TBC1D31, SMC6, TGM2, NBEAL2, CCNI, SLC25A39, ABTB2, AMIGO2, ITGB2, SMARCAD1, HNRNPLL, FSTL5, PNISR, RBBP5, MTCH2, ACADSB, RAPGEF2,
IGF2BP3, EFR3A, MRPS15, ADAD1, ORAI2, CHID1, PARP4, SPATS2, SNAP25, SMG8, GPATCH4, HMG20B, USP15, ZNF831, CSNK2A2, PIP4K2A, SCRN3, PUS10, NFATC3, ZNF587B, CR1, VWA3A, DPYSL4, ATP6V1C2, ARL15,
RAB18, WSCD2, ATG3, KCNT1, CEP15, TMEM222, ABCC5, NCAPH, CCDC57, MON2, WIZ, TM4SF5, GADD45G, PRR22, TEX264, TTC23, GABRG3, ACTR8, HDAC5, PIBF1, IFT25, NOP58, AHR, PHB2, ZNF174,
TM2D3, RNF20, ARAP2, CCM2L, MYH10, SHC1, USP54, SYNCRIP, LRRC37B, RASSF6, BET1, WDR47, ZDHHC6, TPD52L2, CETN2, SLC44A5, BCKDHB, TM9SF2, WNT5A, TPP2, ARHGEF40, TRPM3, ETF1, MMAB, GOLGA3,
SH3RF1, SPRING1, CXCR2, TCTN2, CAPNS1, RTKN2, DPP3, MAP4K2, SIRPA, KLHL12, VNN2, UGCG, NXN, PCNX2, LINC02145, NSUN3, MMP2, ATP13A4, SPNS1, HHIP, MRPL37, COL22A1, STRN, ATP6V1A, AC097374.1,
GRID2, PPDPFL, ZNF808, NECAB2, CCDC13, BIRC6, CCDC106, INTS15, GALNT1, SLC35D4, PPFIA3, COL15A1, SYNM, ADPRH, PSMC1, MIGA1, ORM1, PER2, DVL1, SLC26A8, GOSR1, TTPA, NDUFAF5, HELZ2, GABRR1,
ARHGAP35, SOX6, UACA, WDR41, VWA5A, SYDE2, EML4, IFI35, BRICD5, FAM168B, TARS1, BAZ2B, INTS6L, IQCC, WDR72, HDAC6, ROR1, TMPRSS11F, PWP2, ROCK1, OCIAD2, UTRN, ERO1B, ACIN1, PSMD6,
HSPA4, HSPH1, TSEN2, NRXN3, UXT, PIAS4, SUN1, ATF1, PTP4A2, OGFOD2, USP22, MTMR10, HELB, QSOX2, MAF1, ERAP1, FOCAD, MYO18A, PRIM2, TRMT2B, EDA2R, SLC18A2, DBNL, POLR2H, LPIN1,
PYGO2, TECR, PRKCB, MTHFR, GTPBP8, UNC45A, NABP2, GCH1, ABTB3, CARMIL3, TBCK, SLC6A13, SSTR1, HSD11B2, OVOL1, SAMD4A, CEP43, DIAPH1, CLK1, ARFGAP3, ARID4B, ASXL2, HAAO, GPR180, ADHFE1,
DACT1, CBFA2T3, PPM1H, IRF6, AARS2, LPO, EDF1, PDZD2, IL17F, MARCHF9, TTC39A, PDK1, PTPRO, KLK12, CUL7, GATA4, CHD3, HDAC2, ACSL1, C15orf40, ANO4, MPRIP, SYN3, CEP164, CALML6,
PDGFD, CHEK2, PSMD4, CRPPA, TBC1D2, RAB27A, NAGLU, PLEKHB2, MFSD11, TBC1D14, DDX1, DHRS7B, IPO9, NSA2, CDK13, PPARGC1A, IWS1, IGFLR1, MRPL49, CRTAC1, ATG9A, STEEP1, TRRAP, VRK1, NUP98,
RALGAPA2, MRC2, ADCY7, ELAC2, ATAD5, CDADC1, CEP57, MTSS1, ARHGAP10, RNF17, SLC35F6, KIF21B, E2F4, PPP1R9A, GSTM2, CANX, RTCA, CIT, WDR81, GP2, ANKRD30A, ARNT, CFAP52, IFT57, ATRN,
YLPM1, GLI3, LINC00865, SKAP1, B4GALNT3, ODC1, SUCLG1, KYNU, KLK3, EFS, SRP72, COL19A1, ARHGAP45, SLC9B1, EMID1, NACA, LARGE2, ARPC2, CHD2, CTNNA2, ZER1, SLC9A9, C2CD5, RALGPS1, PNPT1,
LRPPRC, KCNV1, ERC1, TUBGCP6, COL16A1, MTG1, VMP1, ATXN7, ZNF75D, DCBLD2, KHDRBS3, VRK2, SLMAP, CDKAL1, SIM2, CALM1, CEP128, SAMD12, NOSIP, LGALS12, TRA2A, LMAN2, UPP1, LUC7L3, IGF2R,
LCLAT1, ZSCAN18, RUSF1, RPSA2, FOXP4, GLRX3, RASD2, GSDME, MALT1, ITLN2, AARS1, ALS2CL, DCPS, IPO7, LIFR, COL14A1, GPR107, ESYT2, KNDC1, TRIM68, XPO6, ALPG, SH3BP4, PCNT, RPGRIP1,
SMG7, CATSPERT, STAP2, MAPK7, AGBL4, CRNKL1, PLXNB3, ZNF813, SUPV3L1, CCDC63, CCNB1IP1, DHRS12, CSF1, GADL1, SMYD4, NIN, TUG1, PUM3, PNPLA4, SLC12A7, PSMG1, CDK11B, ESS2, ALDH1L1, RANBP17,
SLC6A7, KIF20A, PPFIBP1, HECTD3, HSPBAP1, FARSB, UBE3B, GSAP, ZNHIT1, MICAL3, CERS2, TST, THRA, SHISAL1, CNBD2, ESYT3, DHTKD1, SMTN, DNAJA3, BLK, CCDC110, PDRG1, SKA2, CLEC9A, CAV1,
RNF145, MAVS, SAMD14, FBLN5, LYST, GLMN, SEMA4D, ATRX, CENPP, NDUFS1, LILRA2, ALDH3B1, TIE1, PLD5, RASD1, PAPOLA, RHBG, CIB1, ZFR2, DGAT2L6, TMEM120A, IFNGR1, PPP1R16B, FKBP7, NXPH1,
CPNE8, SGSM2, GNAS, ABI1, IMPDH2, FNDC3B, FBXO9, AOC1, CLEC4D, RPS13, PTPRM, ASPH, MPLKIP, SLC30A6, RPLP2, DDX60L, GSTA1, SRPK1, TET3, TLE3, CAMTA1, L3HYPDH, SLC35F2, ZFC3H1, LYRM7,
CDYL2, RAB41, FGF2, CFAP70, RAB2B, E2F1, ARPC3, MBD3, WWC3, ARHGAP26, TMED5, ETV3L, ICE2, GLT1D1, MYBPC3, PSME4, NCCRP1, RIMOC1, SFSWAP, DSTN, LOC644554, CELF3, ROCK2, CRISPLD2, MCM6,
JAKMIP1, KAT14, EIF2S3, SERPINC1, PPP2R5B, CUL4B, AUP1, UBE2D1, FBXO16, CCDC159, MARS1, PAXBP1, SOX5, GALNT5, AMDHD1, PWP1, HIP1R, DOCK6, CAD, UBR2, ZCCHC4, EEF2K, CD58, STRIP1, CLDN11,
IFT52, MPDZ, LRCH1, AACS, PPIE, LARS2, WDFY1, PLEKHA8, ANKRD34B, DNAH17, CHIC2, RXFP1, FBXO31, UCK2, ARMC5, VPS36, SV2B, EIF4G1, KLHL17, SLC12A6, CNR1, COTL1, MMP16, MAP7D3, FHOD3,
TTC17, R3HDM1, DDX21, FIS1, DCBLD1, UBAC1, ACOXL, CSPP1, SMC2, PRDM15, NEK4, EIF1AD, SPRY4, ATP2C2, SLC43A3, USP37, TNS1, SSH1, PBDC1, CASKIN2, MUC16, ST6GAL2, ZNF473, PCYT2, SGMS1,
UBAP2, PTPN9, CACNA1A, DGAT2, KIF18B, NCBP3, ALKBH5, LINC00205, KHDRBS1, PPP1R2, CRTC2, DIS3L2, IL18R1, MBTPS1, DOP1A, SYNE1, CDC42BPA, TRARG1, ASIC2, MLPH, NUDT5, COBL, MAP9, DHX40, AVPR1A,
ARSB, EMD, DOCK5, GGT5, TANC1, PDIA3, LRRIQ1, PRPSAP1, ENTR1, SP140L, PLRG1, USP40, BOC, METTL25, ZNF385D, SLC25A5, PAQR7, TMEM184C, RAB14, GPS1, ADGRB3, PGM2, ACACA, TOR1B, NMRK1,
FBLIM1, LIPN, SBF1, RBM19, VAV1, HEATR5B, MED6, SKAP2, ANKFN1, SLC12A8, BPI, NAPB, CYP2C19, HLA-DPA1, ZNF480, HLA-A, EPB41L2, PRR13, ABCC9, AATF, SLC25A23, RETREG2, BAIAP3, LAMP2, SORCS1,
ALDH3A1, WDR86, TAOK3, SLC39A8, RGS8, SSR4, NAA35, ZFP14, CTSC, MDM2, DHX8, CEP85, CCDC27, INSC, NKAPD1, SCRIB, RRP12, ERBB4, SELENOK, HECW2, PER3, SYCP2, DDX55, BSG, PPP2R2A,
ZFX, KTN1, NCAPH2, AGO1, MAN1C1, TSSK4, KIN, CD2AP, RPS6KL1, PPDPF, SLC39A11, MAPK3, KEL, THPO, DTNA, AMPD2, SCAP, GNL3L, MAP3K9, IL7, PON1, NARS2, ACTR3, FUT6, MAP3K12,
FCRL1, FANCC, NEK3, ORC1, POGZ, ANXA4, CTPS2, WDR26, FAM151B, KHSRP, AHCYL1, SIT1, TMEM170A, MCF2L, VPS50, FAAH, ALDH3A2, POLR2I, WDFY4, NEXMIF, TRIM9, TRMT11, POLA2, TBC1D5, CAPN1,
SLC25A33, KIFC1, SNHG12, KHDC4, SHB, ETFB, MAP4K4, TEX9, FBH1, COPG1, ITGAX, CD151, FIBCD1, PIK3R6, TAPT1, MRPL16, PIP5KL1, CHD9, MAP3K11, RAB6A, TNKS2, CHCHD3, CRLS1, PRMT3, ZRANB1,
MTMR4, ABLIM1, TSPAN18, TBKBP1, PDE12, RIMS1, SCMH1, LHX6, AKR1D1, AKAP7, DDX60, THRB, AP3M2, TRPC1, TAF2, ZBTB41, TGFBR1, FYTTD1, STAT2, SLC66A3, IL31RA, EIF2AK3, CACNA2D3, ADAM17, CCNE1,
SPATA17, EPS15, RCAN1, HK3, CLASRP, EXOSC2, PTCD3, VPS39, LIMCH1, SYNGR2, CDO1, TTC39C, ASAP1, GUF1, LRRCC1, MROH5, POLR2K, AP5M1, SFTPA1, DNAJC1, RPS20, ADGRB2, RMND5B, SPINK6, DCTD,
SPINK5, MYO5C, PSMB7, DGKZ, AKAP10, DERL1, FCHSD2, TCF7L2, LINC00907, OSBPL9, ENSA, SGSH, PLOD2, PPP6R3, IQCB1, TRIM54, POU2F1, PRR12, MRAP2, ELF3, ESPN, LTBP2, ZNF257, MAP7, KIAA0930,
DOCK10, CRISP2, PTPN1, CCT3, LINC00842, CDCA7, LAMB1, ITPKB, USP25, KRT86, YTHDF2, MIPEP, ESF1, CYP21A2, USF1, OLFM3, KYAT3, MTIF3, ACTR10, ACTR2, CP, R3HDM2, EPG5, OSTF1, ILDR2,
DTX4, IL9R, WDTC1, IST1, RPL3, DNM1, ACP5, NTPCR, PITPNC1, CYFIP1, SYN2, APEH, PPIH, SGCZ, PI4KB, ITIH2, SSBP3, TTC5, SIRPG, SUSD3, RPTOR, SLC13A4, UNC13B, U2AF2, LCAT,
ASAP2, PKP2, HJURP, SNX24, SASH1, COL17A1, RHOQ, ZNF202, OPCML, TOLLIP, NSFL1C, CASP12, DOCK1, SGCB, ABCB4, MAP3K21, PC, AHNAK2, CASP1, MLLT10, BAZ2A, NUDT13, GFRA1, PSMC4, RRP8,
TXNRD1, MRS2, PLCL1, RPL22L1, MLXIPL, SORCS2, DNMBP, CDH26, ZNF362, RABEPK, AP2A1, TOGARAM1, ACSS3, GCFC2, CCT2, SPECC1, GINS2, PAFAH1B1, CORO1B, SLC24A2, TTI2, USP34, IK, SLC29A3, LAP3,
ZNF354C, NR1I2, CDC5L, PTGDS, NOC4L, MRPL43, VGLL3, PPIG, SRI, BLVRA, KIF3B, TSKS, NDUFA13, AMPD1, PDZD7, USP30, ERI3, CNKSR1, EBI3, ATP11C, OSBPL3, GPRIN2, ATXN2L, SLC5A1, FOXN2,
NINL, DUS3L, ACSF3, RNF4, PNKP, RNF122, RINT1, PRKCA, CD276, PXK, EMC3, CNGB3, BCAS3, EPYC, KRT84, ZNF675, NEDD4L, TRAPPC11, DDX46, DMRT3, PEF1, IMPA2, CAMK2A, RPL27A, ARHGEF10L,
COMTD1, MGAT5B, PRUNE2, SLAMF8, CTU2, ZNF154, HEXA, GALC, EXOC4, SYTL1, ZNF792, TRDMT1, SMARCA4, PLEKHG2, KIF2C, PCDH10, IL6ST, NFKBIZ, PHF20L1, DCAF5, RNF25, DPY19L4, TUBGCP5, TOM1L2, ISOC2,
AP3S1, EFTUD2, SEZ6L, AFG2A, MARCHF10, UNC13A, ZZEF1, NCLN, ACSF2, HBS1L, PLXNA3, SPN, FST, KMT2C, LGALS3, XIST, RAI14, NQO2, SYVN1, RCE1, NCF2, SUPT5H, SLAIN1, GATD3, PCGF6,
RNGTT, HMG20A, DSTYK, PER1, PPP1R12B, ERMAP, ZFAND6, COBLL1, ASTN2, PLA2G4F, TKFC, SLC45A4, CFAP61, NRK, SIGIRR, RCN3, RBMX2, NUP133, EDARADD, PCSK5, ZC3H3, GBP4, PLEKHH2, ENTPD7, MINAR1,
TULP3, GRIK1, CCDC150, TTC7B, DHCR24, ATP13A5, MT1G, BASP1, OTUD3, GTF2B, RAP1B, OTUD6B, ROS1, NFU1, HDAC3, KCNAB3, ZDHHC4, PTPRB, DHX32, SLCO2A1, EFR3B, SLC25A10, FANCE, CYLC1, SUMF1,
AIDA, XKR8, KBTBD12, SELENBP1, FXYD1, ALX3, DSCAML1, C4orf36, PCSK4, CHL1, KIF2A, HSPA12A, PXDNL, ALOX15, HMGXB3, PPIL2, HLA-B, PLK1, HLTF, TRAPPC4, CCL13, WDR35, MPDU1, RGS2, BUD23

Shown not to apply (4):
- ERCC6 : no association, IAGP PMID:18789574
- MLH1 : no association, IAGP PMID:21093954
- NAT2 : no association, IAGP PMID:15808403
- XRCC1 : no association, IAGP PMID:15705867
